Disease: amyotrophic lateral sclerosis type 9
Species: Rattus norvegicus
Database: Alliance of Genome Resources disease annotations
Description: An amyotrophic lateral sclerosis that has material basis in mutation in the ANG gene on chromosome 14.
Identifier: DOID:0060200
Synonyms: ALS9; amyotrophic lateral sclerosis 9
Parent terms: is a amyotrophic lateral sclerosis
Evidence codes: IEA electronic annotation

Associated genes (3):
- Tardbp (TAR DNA binding protein): implicated via orthology, IEA based on TARDBP (Hsa)
- Ang (angiogenin): implicated via orthology, IEA based on ANG (Hsa)
- Ang2 (angiogenin, ribonuclease A family, member 2): implicated via orthology, IEA based on ANG (Hsa)
